GO term: positive regulation of establishment of endothelial barrier
Species: Macaca mulatta
Database: Gene Ontology annotations
Description: Any process that activates or increases the frequency, rate or extent of establishment of endothelial barrier.
Identifier: GO:1903142
Synonyms: up regulation of establishment of endothelial barrier; up-regulation of establishment of endothelial barrier; upregulation of establishment of endothelial barrier
Parent terms: is a positive regulation of endothelial cell development; is a regulation of establishment of endothelial barrier
Regulates: positively regulates establishment of endothelial barrier
Aspect: biological process
Evidence codes: IBA biological aspect of ancestor; IEA electronic annotation; ISS sequence or structural similarity

Genes annotated directly (2):
- ADD1 (adducin 1): involved in, IBA; IEA
- PROC (protein C, inactivator of coagulation factors Va and VIIIa): involved in, IEA; ISS

Genes annotated directly: involved in, IEA (4):
- F11R (F11 receptor)
- S1PR2 (sphingosine-1-phosphate receptor 2)
- CDH5 (cadherin 5)
- CDC45 (cell division cycle 45)
